Organism: Homo sapiens
Source: Alliance of Genome Resources disease annotations
Evidence codes: IAGP association of genotype and phenotype; IEA electronic annotation; IEP expression pattern

Associated genes (4):
- PSEN1 (presenilin 1): implicated via orthology, IEA based on Psen1 (Mmu), Psn (Dme), psen1 (Dre) | implicated, IAGP
- PSEN2 (presenilin 2): implicated via orthology, IEA based on Psn (Dme)
- KIF5C (kinesin family member 5C): marker, IEP PMID:24569455
- APOE (apolipoprotein E): implicated, IAGP

Disease: Alzheimer's disease 3
An Alzheimer's disease that has material basis in mutation in the presenilin-1 gene (PSEN1) on chromosome 14q24.
Identifier: DOID:0110042
Synonyms: AD3; Alzheimer disease 3; Alzheimer disease 3, early-onset; Alzheimer disease familial 3; Alzheimer disease, familial, type 3; Alzheimer disease, type 3
Parent terms: is a autosomal dominant disease; is a Alzheimer's disease
